Disease: Mendelian susceptibility to mycobacterial diseases due to complete IL12B deficiency
Species: Homo sapiens
Database: Orphanet rare diseases and associated genes
Description: Mendelian susceptibility to mycobacterial diseases (MSMD) due to complete interleukin-12 subunit beta (IL12B) deficiency is a genetic variant of MSMD characterized by mild bacillus Calmette-Guérin (BCG) infections and recurrent Salmonella infections.
Identifier: ORPHA:319558
Parent terms: is a Autosomal recessive mendelian susceptibility to mycobacterial diseases due to a complete deficiency

Associated genes (1):
- IL12B (interleukin 12B): disease-causing germline mutation(s)
